STX7
Homo sapiens, Harmonizome dataset Pathway Commons Protein-Protein Interactions

syntaxin 7.  (NCBI Entrez Gene Database, 8417)

Link: http://www.ncbi.nlm.nih.gov/gene/8417
Set type: interacting protein
Association: protein-protein associations from low-throughput or high-throughput protein-protein interaction data
Measurement: association by data aggregation

Genes (585):
ABI1, ABR, ACAP2, ACSF2, ACTB, ACTG1, ACTN1, ACTR1A, ADD1, ADRA1A, ADRA1B, ADRA2A, ADRA2B, ADRA2C, ADRM1, AGK, AKR7A2, ANAPC7, ANKFY1, ANKRD27, ANXA1, ANXA11, ANXA4, ANXA6, ANXA7,
ANXA9, AP1B1, AP1S1, AP2A1, AP2A2, AP2B1, AP2M1, AP3B1, AP3D1, AP3M1, AP3S1, APOL2, APPL2, ARAF, ARAP3, ARCN1, ARF1, ARF4, ARF6, ARFGEF1, ARFGEF2, ARFRP1, ARHGAP1, ARHGAP17, ARHGAP18,
ARHGAP8, ARHGEF1, ARHGEF10L, ARHGEF2, ARHGEF26, ARL15, ARL2, ARL5A, ARL6IP1, ARL8B, ARPC3, ATG3, ATP4A, ATP6V0C, ATP6V1A, ATP6V1B2, ATP6V1C2, ATP6V1D, ATP6V1E1, ATP6V1H, ATR, BAIAP2, BCAP31, BIN1, BLOC1S1,
BLOC1S2, BLOC1S4, BNIP1, BZW1, CAB39, CALM1, CALR, CAND1, CAPZA1, CASK, CD9, CDC23, CDC42, CDC42BPB, CDC42BPG, CDC42SE2, CDIPT, CDK1, CDK11A, CDK5, CDV3, CFL1, CHCHD4, CHEK1, CHMP6,
CHP1, CIB1, CISD2, CKAP5, CLASP2, CLCN7, CLINT1, CLN5, CLPB, CLTA, CLTC, COG3, COG4, COG5, COPB1, COPB2, COPE, COPG2, COPZ1, CPLX1, CREB3, CSE1L, CSNK1D, CSNK2A2, CST4,
CTSA, CUX1, DCTN2, DGKQ, DIAPH1, DNM1L, DNM2, DOCK1, DOCK5, DOP1B, DTNBP1, DUSP3, DYNC1I2, DYNC1LI1, DYNC1LI2, DYNLL1, DYNLRB1, ECSIT, EGFR, EHD1, EHD4, ELAVL1, ELMO3, ENTPD2, EPB41,
EPB41L2, EPB41L5, EPHB2, ERBB3, ERBIN, ERGIC1, ERGIC2, ERLIN2, EXOC1, EXOC2, EXOC3, EXOC4, EXOC5, EXOC6, EXOC7, EXOC8, EXPH5, EZR, FERMT1, FGD3, FGD4, FIG4, FLII, FLNA, FLNB,
FLNC, FNBP1L, G3BP1, GADD45GIP1, GALC, GAPVD1, GBA1, GBE1, GBF1, GDI2, GET3, GM2A, GNA11, GNAQ, GOLGA7, GOLIM4, GOLPH3, GOLPH3L, GOLT1B, GOPC, GOSR1, GOSR2, GPRC5A, GRTP1, GSK3B,
GTF2I, GTPBP1, HAUS1, HAUS3, HAX1, HGS, HIP1, HIP1R, HLA-A, HLA-B, HOOK1, HOOK2, HTT, ILF3, ILK, IQGAP1, IQGAP2, IRF9, IST1, ITPK1, JAK1, KHDRBS1, KIF11, KIF5A, KIF5B,
KLC1, KLC2, KLC4, KNTC1, KPNB1, LAMP1, LAMP2, LAMTOR3, LANCL1, LDHA, LEMD3, LIMS1, LIN7C, LRBA, LSG1, LYN, MAD2L1, MAP1S, MAP2K2, MAP2K3, MAP2K4, MAPK1, MAPK13, MAPK14, MAPK3,
MAPK6, MAPK8, MAPKAPK2, MARCKS, MCM2, MOB1B, MON2, MOSPD2, MRPL53, MSN, MTOR, MVB12A, MVP, MX1, MYH14, MYH9, MYL12A, MYL12B, MYL6, MYL6B, MYO1D, MYO6, MYOF, NAAA, NAGLU,
NAP1L4, NAPA, NAPG, NCAPG, NCSTN, NDUFA7, NEDD1, NEK6, NEK9, NEU1, NF1, NF2, NIBAN2, NKIRAS2, NRAS, NRF1, NSF, NUDC, OSBP, OSBPL11, OSBPL3, OSBPL8, OXSR1, PACSIN2, PCTP,
PCYOX1, PDCD4, PDS5A, PDS5B, PDZD8, PFKL, PFKM, PFKP, PGAM5, PHACTR4, PHLDA2, PHLDA3, PICK1, PIK3R1, PIK3R4, PIP, PITPNA, PITPNB, PITPNM1, PLA2G4A, PLEK2, PLEKHA1, PLEKHF2, PLIN3, PMF1,
PPIF, PPM1B, PPP1CA, PPP2R1B, PPP2R2A, PPT1, PRKAA1, PRKAB1, PRKAG1, PRKAR2A, PRKDC, PSAP, PSEN1, PTK2, PTK2B, PTP4A1, PTPN1, PTPN6, PTPN9, RAB11A, RAB13, RAB18, RAB1A, RAB1B, RAB20,
RAB21, RAB25, RAB2A, RAB31, RAB35, RAB3GAP2, RAB43, RAB5A, RAB5B, RAB5C, RAB7A, RAB8A, RAB9A, RABL2A, RAC1, RAC2, RACK1, RALA, RALB, RANBP1, RANGAP1, RAP1A, RAP1GDS1, RAP2B, RB1,
RBMS1, RBX1, REPS1, RHEB, RHOA, RHOC, RHOF, RHOG, RHOT1, RHOT2, RIC8A, RIN1, RINT1, RMND1, ROCK1, RPS19, RPS6KA1, RPS6KA3, RPS6KA4, RPS6KA5, RRAS, RRAS2, RSU1, RUFY1, S100A9,
SACM1L, SAR1B, SARNP, SBDS, SCAMP1, SCAMP2, SCAMP3, SCAMP4, SCARB2, SCFD1, SCFD2, SCO2, SCP2, SCYL1, SDF4, SEC22B, SEC31A, SEC61A1, SEC61B, SEC61G, SEL1L, SELENBP1, SEPTIN10, SEPTIN11, SEPTIN2,
SEPTIN7, SEPTIN8, SEPTIN9, SERPINH1, SFT2D2, SGK3, SH2D3A, SH3BP1, SH3GL2, SH3GLB1, SH3GLB2, SHD, SIGMAR1, SKP1, SLC30A9, SLC6A2, SLC6A3, SLK, SMAD2, SMAD4, SMC1A, SMC3, SMC4, SNAP23, SNAP29,
SNAPIN, SNF8, SNTB2, SNX1, SNX12, SNX13, SNX14, SNX15, SNX17, SNX2, SNX27, SNX3, SNX4, SNX5, SNX6, SNX7, SNX8, SNX9, SOD2, SORBS1, SPC25, SPTAN1, SPTBN1, SRP14, SRP68,
SRP72, SSRP1, STAM, STARD7, STAT1, STAT3, STAT5A, STAT5B, STAT6, STEAP3, STK38, STK39, STOML2, STX12, STX17, STX18, STX3, STX4, STX5, STX6, STX8, STXBP2, STXBP3, SUGP1, SYK,
SYNJ2BP, SYNPO2, TAGLN2, TAOK1, TAOK3, TAP1, TAP2, TBC1D1, TBC1D10B, TBC1D15, TBC1D17, TBC1D4, TBC1D9B, TELO2, TGFBRAP1, TIMM10B, TJP2, TLN1, TM9SF1, TMED1, TNFAIP8, TNK1, TRAPPC3, TRAPPC4, TRAPPC5,
TRIM28, TSC1, TSG101, TTC19, TTI1, TUBGCP2, TXLNA, UBC, UBL4A, UNC93B1, URGCP, USE1, USO1, USP9X, VAC14, VAMP2, VAMP3, VAMP4, VAMP7, VAMP8, VAPA, VAPB, VASP, VPS11, VPS16,
VPS18, VPS25, VPS26A, VPS28, VPS29, VPS33A, VPS33B, VPS35, VPS36, VPS37B, VPS39, VPS45, VPS4B, VPS51, VPS52, VRK1, VSNL1, VTA1, VTI1A, VTI1B, WASF2, WASH2P, WASHC4, WASHC5, WDFY1,
WDFY3, WLS, XPO4, XPO7, XPOT, YIF1A, YKT6, ZFPL1, ZW10, ZWILCH
